# perinuclear endoplasmic reticulum

Organism: Rattus norvegicus
Source: Gene Ontology annotations
Aspect: cellular component
Evidence codes: IBA biological aspect of ancestor; IDA direct assay; IEA electronic annotation; ISO sequence orthology

The portion of endoplasmic reticulum, the intracellular network of tubules and cisternae, that occurs near the nucleus. The lumen of the perinuclear endoplasmic reticulum is contiguous with the nuclear envelope lumen (also called perinuclear space), the region between the inner and outer nuclear membranes.

Genes annotated directly (10):
- Capn2 (calpain 2): located in, IEA; ISO
- Creb3l2 (cAMP responsive element binding protein 3-like 2): located in, IDA PMID:23842743
- Cyba (cytochrome b-245 alpha chain): located in, IDA PMID:10938010
- Cybb (cytochrome b-245 beta chain): located in, IDA PMID:10938010
- Fyn (FYN proto-oncogene, Src family tyrosine kinase): located in, IDA (part of cardiac muscle cell) PMID:27525436
- Kcnd2 (potassium voltage-gated channel subfamily D member 2): located in, IDA PMID:12967630; IEA
- Kcnd3 (potassium voltage-gated channel subfamily D member 3): located in, IDA PMID:12967630; IEA
- Nox4 (NADPH oxidase 4): located in, IDA (part of cardiac muscle cell) PMID:27525436
- Osbp (oxysterol binding protein): is active in, IBA
- Osbpl1a (oxysterol binding protein-like 1A): is active in, IBA

Genes annotated directly: located in, ISO (13):
Sec23ip, Syt6, Bcap31, Adam10, Gdpd5, Ache, Cisd2, Dst, Osbpl3, Osbpl7, Osbpl6, Trim13, Dbi

Further genes annotated to more specific terms (5):
Mogat2, Dgat2, Clu, Mogat3, Pik3r1

Identifier: GO:0097038
Synonyms: perinuclear ER
Parent terms: is a cellular anatomical structure; part of endoplasmic reticulum; part of perinuclear region of cytoplasm
Child terms with annotated genes: perinuclear endoplasmic reticulum lumen (1); perinuclear endoplasmic reticulum membrane (4)
